# COVID19-Nsp13 protein host PPI from Krogan

Organism: Homo sapiens
Source: Enrichr library COVID-19 Related Gene Sets 2021
Set type: gene sets from coronavirus studies: infection signatures, host interactors and screen hits
Resource: https://maayanlab.cloud/covid19/

Genes (39):
- AKAP9 (A-kinase anchoring protein 9)
- CDK5RAP2 (CDK5 regulatory subunit associated protein 2)
- CENPF (centromere protein F)
- CEP112 (centrosomal protein 112)
- CEP135 (centrosomal protein 135)
- CEP250 (centrosomal protein 250)
- CEP350 (centrosomal protein 350)
- CEP43 (centrosomal protein 43)
- CEP68 (centrosomal protein 68)
- CIT (citron rho-interacting serine/threonine kinase)
- CLIP4 (CAP-Gly domain containing linker protein family member 4)
- CNTRL (centriolin)
- ERC1 (ELKS/RAB6-interacting/CAST family member 1)
- FYCO1 (FYVE and coiled-coil domain autophagy adaptor 1)
- GCC1 (GRIP and coiled-coil domain containing 1)
- GCC2 (GRIP and coiled-coil domain containing 2)
- GOLGA2 (golgin A2)
- GOLGA3 (golgin A3)
- GOLGB1 (golgin B1)
- GORASP1 (golgi reassembly stacking protein 1)
- GRIPAP1 (GRIP1 associated protein 1)
- HOOK1 (hook microtubule tethering protein 1)
- HSBP1 (heat shock factor binding protein 1)
- JAKMIP1 (janus kinase and microtubule interacting protein 1)
- MIPOL1 (mirror-image polydactyly 1)
- NIN (ninein)
- NINL (ninein like)
- PCNT (pericentrin)
- PDE4DIP (phosphodiesterase 4D interacting protein)
- PRKACA (protein kinase cAMP-activated catalytic subunit alpha)
- PRKAR2A (protein kinase cAMP-dependent type II regulatory subunit alpha)
- PRKAR2B (protein kinase cAMP-dependent type II regulatory subunit beta)
- RDX (radixin)
- TBK1 (TANK binding kinase 1)
- TBKBP1 (TBK1 binding protein 1)
- TLE1 (TLE family member 1, transcriptional corepressor)
- TLE3 (TLE family member 3, transcriptional corepressor)
- TLE5 (TLE family member 5, transcriptional modulator)
- USP13 (ubiquitin specific peptidase 13)
